Organism: Homo sapiens
Source: Orphanet rare diseases and associated genes

Associated genes (2):
- CREB3L3 (cAMP responsive element binding protein 3 like 3): disease-causing germline mutation(s), PMID:26427795
- GPD1 (glycerol-3-phosphate dehydrogenase 1): disease-causing germline mutation(s), PMID:22226083

Disease: Transient infantile hypertriglyceridemia and hepatosteatosis
Transient infantile hypertriglyceridemia and hepatosteatosis is a rare, genetic, hepatic disease characterized by massive hepatomegaly, moderate to severe, transient hypertriglyceridemia and hepatic steatosis (followed by fibrosis), manifesting in infancy with failure to thrive, vomiting, an enlarged abdomen and a fatty liver. Reduction or normalization of triglyceride serum levels occurs with advancing age.
Identifier: ORPHA:300293
Parent terms: is a Genetic parenchymatous liver disease; is a Rare parenchymal liver disease
